angioedema
Homo sapiens, Alliance of Genome Resources disease annotations

A skin disease characterized by one or more areas of well-demarcated, non-pitting edema of deep subcutaneous tissues.

Identifier: DOID:1558
Synonyms: angioedemas; angioneurotic edema; angioneurotic edemas; angioneurotic oedema; Giant Urticaria; giant urticarias
Parent terms: is a vascular skin disease
Child terms with annotated genes: acquired angioedema (4); hereditary angioedema (9); vibratory urticaria (1)
Evidence codes: IAGP association of genotype and phenotype

Associated genes (2):
- F12 (coagulation factor XII): implicated, IAGP PMID:16638441
- SERPING1 (serpin family G member 1): implicated, IAGP PMID:12402344

Further genes annotated to more specific terms (9):
ADGRE2, ANGPT1, F2, F7, HS3ST6, KNG1, MYOF, PLG, XPNPEP2
